Organism: Homo sapiens
Source: DSigDB
Evidence: Therapeutic Target Database

Inhibitor (5):
CHRM3, CHRM5, CHRM1, CHRM4, CHRM2

Compound: GNF-PF-5618
